Organism: Danio rerio
Source: Alliance of Genome Resources disease annotations
Evidence codes: IEA electronic annotation

Associated genes (2):
- zgc:101765 (zgc:101765): implicated via orthology, IEA based on AKR1C4 (Hsa)
- zgc:56622 (zgc:56622): implicated via orthology, IEA based on AKR1C2 (Hsa)

Disease: 46,XY sex reversal 8
A 46 XY sex reversal characterized by an XY karyotype, phenotypically female genitalia and failure to develop secondary sexual characteristics at puberty including menstruation that has material basis in homozygous or compound heterozygous mutation in the AKR1C2 gene on chromosome 10p15.1.
Identifier: DOID:0111773
Synonyms: 46,XY DISORDER OF SEX DEVELOPMENT DUE TO TESTICULAR 17,20-DESMOLASE DEFICIENCY; male pseudohermaphroditism due to deficiency of testicular 17,20-desmolase; SRXY8; TDD
Parent terms: is a autosomal recessive disease; is a 46,XY complete gonadal dysgenesis
